Organism: Rattus norvegicus
Source: Reactome, Enrichment Map gene sets
Note: members projected from human orthologs

Genes (58):
- Ace (angiotensin I converting enzyme)
- Ace2 (angiotensin converting enzyme 2)
- Agt (angiotensinogen)
- Atp6ap2 (ATPase H+ transporting accessory protein 2)
- Bche (butyrylcholinesterase)
- Ces1d (carboxylesterase 1D)
- Cga (glycoprotein hormones, alpha polypeptide)
- Cma1 (chymase 1)
- Cpa3 (carboxypeptidase A3)
- Cpb1 (carboxypeptidase B1)
- Cpb2 (carboxypeptidase B2)
- Ctsd (cathepsin D)
- Ctsg (cathepsin G)
- Ctsz (cathepsin Z)
- Dpp4 (dipeptidylpeptidase 4)
- Enpep (glutamyl aminopeptidase)
- Ero1b (endoplasmic reticulum oxidoreductase 1 beta)
- Exoc1 (exocyst complex component 1)
- Exoc2 (exocyst complex component 2)
- Exoc3 (exocyst complex component 3)
- Exoc4 (exocyst complex component 4)
- Exoc5 (exocyst complex component 5)
- Exoc6 (exocyst complex component 6)
- Exoc7 (exocyst complex component 7)
- Exoc8 (exocyst complex component 8)
- Ffar1 (free fatty acid receptor 1)
- Ffar4 (free fatty acid receptor 4)
- Fshb (follicle stimulating hormone subunit beta)
- Gcg (glucagon)
- Gh1 (growth hormone 1)
- Ghrl (ghrelin and obestatin prepropeptide)
- Gip (gastric inhibitory polypeptide)
- Gpr119 (G protein-coupled receptor 119)
- Grp (gastrin releasing peptide)
- Igf1 (insulin-like growth factor 1)
- Inha (inhibin subunit alpha)
- Inhba (inhibin subunit beta A)
- Inhbb (inhibin subunit beta B)
- Inhbc (inhibin subunit beta C)
- Inhbe (inhibin subunit beta E)
- Ins1 (insulin 1)
- Lep (leptin)
- Lhb (luteinizing hormone subunit beta)
- Mboat4 (membrane bound ghrelin O-acyltransferase MBOAT4)
- Mme (membrane metallo-endopeptidase)
- P4hb (prolyl 4-hydroxylase subunit beta)
- Pcsk1 (proprotein convertase subtilisin/kexin type 1)
- Pla2g7 (phospholipase A2 group VII)
- Pomc (proopiomelanocortin)
- Ren (renin)
- Sec11a (SEC11 homolog A, signal peptidase complex subunit)
- Sec11c (SEC11 homolog C, signal peptidase complex subunit)
- Slc30a5 (solute carrier family 30 member 5)
- Slc30a8 (solute carrier family 30 member 8)
- Spcs1 (signal peptidase complex subunit 1)
- Spcs2 (signal peptidase complex subunit 2)
- Spcs3 (signal peptidase complex subunit 3)
- Tshb (thyroid stimulating hormone subunit beta)

Pathway: Peptide hormone metabolism
Identifier: 10185217
